# Abnormality of the integument

Organism: Homo sapiens
Source: Human Phenotype Ontology gene annotations
Further genes annotated only to more specific terms: 2696

An abnormality of the integument, which consists of the skin and the superficial fascia.

Genes with this phenotype in their diseases (2):
- SPTBN1 (spectrin beta, non-erythrocytic 1): developmental delay, impaired speech, and behavioral abnormalities (OMIM:619475, 1/29)
- SLC35C1 (solute carrier family 35 member C1): leukocyte adhesion deficiency type II (OMIM:266265)

Identifier: HP:0001574
Parent terms: is a Phenotypic abnormality
Child terms with annotated genes: Abnormality of the skin (2216); Abnormal skin adnexa morphology (1596); Abnormality of skin adnexa physiology (253)
